GRHL3 (grainyhead like transcription factor 3)
Homo sapiens, ChEA3 tissue library, skin

Content: genes co-expressed with the factor in samples of this tissue

Co-expressed genes (300):
PGLYRP3, NIPAL4, ZNF750, LYPD3, JUP, IL22RA1, TRIM29, TGM1, PKP1, KRT80, ALOXE3, PPL, CRYBG2, ALOX12B, IFFO2, NOD2, SULT2B1, CDSN, IL36RN, FOXN1, C6orf132, HR, PLA2G4E, RAB25, EPHX3,
PLA2G4B, SBSN, PIM1, EFNA3, B4GALNT3, CERS3, ESRP2, TINCR, PGLYRP4, DMKN, CASZ1, EVPL, EPHB3, LAD1, SLC22A23, DUOX1, IL36R, CYP4F22, EPS8L1, TMEM79, SLC5A1, DUOXA1, CLDN1, A2ML1, SCNN1B,
PPP1R13L, KLK11, ABCA12, ARHGEF37, CEBPA, MAB21L4, TMPRSS13, LY6D, RBBP8NL, CWH43, WFDC5, TMEM86A, PAK6, ABLIM2, NDRG2, ZBTB7B, BSPRY, RAPGEFL1, SPRR2E, LLGL2, GRB7, GAREM1, ANXA9, ARHGEF4, BICD2,
PKP3, MYO5B, C15orf62, GSDMC, GGT6, GRHL1, SPRR1B, KLK10, RDH12, CELSR2, KRT78, TACSTD2, IVL, CNFN, LYPD5, MAPK13, LY6G6C, LIPM, CAMSAP3, PLA2G2F, ALDH3B2, SPRR2A, SMPD3, SACK1G, RHOV,
INAVA, RP11-599B13.9, ITPKC, KLC3, SACK1C, PPP2R2C, ETS2, CCDC120, ADGRF4, PRSS8, HIP1R, ARHGAP32, ARHGAP27, SEMA4A, IPPK, CASP14, ARHGEF5, SPINT1, RNF39, BLNK, FLVCR2, CDC42BPG, KPRP, DEGS2, ZNF385A,
PLA2G4F, POF1B, LIPK, GM2A, N4BP1, SPNS2, PPP1R13B, IMPA2, SLC39A2, BNIPL, KRTDAP, ATP6V1C2, SPRR1A, ADIPOR1, DSG3, SPRR2G, ZNF185, LCE2B, VIPR1, KRT6B, IL18, DLX5, SPRR2D, THEM5, BAIAP2,
YBX3, TMEM45B, LCE1C, RNF225, PLEKHN1, SACK1H, HS3ST6, ZBTB7C, MPZL2, NECTIN4, KRT6A, NECTIN1, CSTB, TENT5B, TMEM184A, LCE2A, RP11-1223D19.5, NBEAL2, RXRA, SP6, MARK2, SACK1B, LIMK2, CYSRT1, IL1RN,
ACVR1B, BICDL1, MINK1, ANKRD22, FABP5, GJB3, TMEM154, USP2, RP1-20N18.10, GSDMA, LCE1A, HSPB1, SFN, TRPV3, SPTBN2, ESRP1, TGM5, RASSF5, KLK7, CLTB, ATG9B, NLRX1, SLC37A2, TUBA4A, DSP,
C1orf116, SLC6A9, ASPRV1, GNA15, PLBD1, TACC2, JUNB, SH3RF2, PDZD2, KLK5, MYZAP, PNPLA1, ST14, KLF4, BTG2, PHLDB3, ARHGEF34P, PTPN3, EFNA1, LCE2D, OSBPL2, NHSL3, CALCOCO1, CA12, LCE1D,
DLX3, IRX4, SACK1F, BDH1, PTK6, EPS8L2, GJB4, GPR15LG, IL36G, MYH14, TLE3, ANXA8L1, OVOL1, KRT10, ADAP2, IL1R2, TOLLIP, CLIC3, ATP2C2, SLC26A9, ACER1, TTC39A, TREX2, EGLN3, BICDL2,
MNMIP1, IL17RE, LYNX1, VSIG10L, LGALSL, TJP2, TTC22, WWC1, TGM3, NR1D1, KLK14, PLB1, PLD2, USH1G, GJB6, XKRX, CYB5R1, LTB4R2, CALML5, TMEM40, PSORS1C2, CDS1, MALL, HOXC13, EPHB6,
PLEKHG6, ANKRD35, DAPP1, SH3GLB2, PPFIA3, MYCL, RAET1E, NOTCH3, KCTD1, SLC27A4, HSPB8, LCE1F, OTUB2, SGPP2, ARG1, S1PR5, PPARD, STARD5, RP11-1223D19.6, SERPINB3, RHCG, CLCA2, COXFA4L2, PRRG4, KRT17
